SCML2 (Scm polycomb group protein like 2) (part 3 of 3)
Homo sapiens, GTRD 20.06

Method: at least one ChIP-seq meta-cluster of the factor in the promoter, -1000 to +100 bp from the transcription start site

Bound genes, continued:
MYDGF, LRRC4, ENSG00000167807, ENSG00000236107, ZNF839, EPDR1, CGB1, AC009570.1, ADAD2-AS1, IGHV3-30-2, TARS3, PLXNB3, FKBP8, ENSG00000253125, FGF12-AS2, SLC44A2, DOK3, AQP6, CHRNA4, NFIC, ZNF260, MIR7111, RFX3, SNORD36A, TRIM14,
ATP5F1D, RNF213-AS1, HEXA, ENSG00000280168, IGHVII-30-1, SNRPF-DT, HEXIM1, LINC01465, GRK6, TMEM63B, ZNF84, ENSG00000244560, PPP1R14B-AS1, GREB1, FBXL8, AL139099.4, PTCHD1, AL139288.1, UBQLN1-AS1, EFCAB10, TIMM13, ZNF318, ENSG00000274760, RTEL1, HEATR5A,
FEV, AC078846.1, SH3RF3, PEX7, BIRC5, ENSG00000279605, EXOC7, ENSG00000277108, EMD, ABCB4, RAB23, HDAC2, SHISAL1, AC073842.2, TNNT1, SGSH, RNF14, LAMTOR5-AS1, LRRC8D, COQ8A, MRPL40, GPR176, RPL13P5, GSAP, CLIP2,
AC015726.2, KDM3B, FOXE1, PNRC2, LRP2, TRAF7, CASKIN2, AP000692.2, YY1, AC100791.2, SCARF2, PIK3AP1, MARK4, AC105429.1, TBL3, SMIM36, EXD3, TLCD4-RWDD3, SNORD101, RN7SL1, RORC, SERBP1P4, CPEB4, CEP15, PTHLH,
FBXL13, ENSG00000279504, DNAJC1, DRGX, TFCP2L1, S100A1, GUCD1, THBS4, PLIN2, CKB, GALC, BICD2, FRAT1, SNORD58B, MLX, NAA30, CCDC124, DNAJB6, ENSG00000279473, LHFPL3, SCAMP2, WDR91, ENSG00000246323, BEAN1, ADCK2,
DST, FOXQ1, GTF2F1, MARCHF6, TIMM44, HDAC3, MYL11, TARDBP, ANKRD19P, ANKS1A, COMT, FNDC4, C2CD2, MIR760, ZMIZ1-AS1, MSLNL, AC137630.3, LOC124904117, ENSG00000148362, CEP83-DT, ARHGAP5, PNKP, MIR4664, ACVR2A, GPR108,
NEU1, AL359091.3, ENSG00000264300, LINC01134, THAP7-AS1, RPL37, RAB9A, BBC3, DUSP5, ARL6IP4, LOC112268270, IFT56, MEF2D, SDHB, AC022146.2, AMZ2, CMC1, IGHV8-51-1, ENSG00000278934, TAB3, CCDC92B, RGS12, ESYT2, RABEP1, MIR1244-3,
RIF1, ENSG00000229413, TRIM52, HMGN5, DNAAF11, RPS2P17, SLC35D4, ENSG00000235790, RAD17, LCN10, ENSG00000255965, SPHK2, OTUD1, AC098934.4, SLC9D1, NR2F2, LOC124904522, FLT4, DYNC2I2, SFXN5, ENSG00000230641, ACSS3, PHF6, AC128709.1, ENSG00000244649,
HPCAL1, EDIL3-DT, TXNDC15, SIRAL1, ENSG00000231976, HSDL1, URB2, ENSG00000276087, GOT2, NECAP2, CHFR, ENSG00000275630, TACC2, RCC1, PLPPR4, ATP5F1B, LGI4, GPC1, MIR4292, ENSG00000282827, OSM, CPEB3, SNORA68, APPL2, DMRTB1,
PRR22, AC010336.3, ENSG00000274430, CASD1, NCKAP5L, AC093503.1, ENSG00000240652, PRMT5, FAM43A, MAK16, TBC1D22B, RPS19P1, PIP4K2A, PRKCZ, SOWAHD, FBXO9, SLC4A8-AS1, MAZ, SGK3, PARP12, NDUFS7, GPC4, GMPPA, AC011498.1, VMP1,
INPP5J, FGF13-AS1, LOC100506235, KMT2E, ATP9B, PTGES2, PVT1, FAM13C, TECPR1, ZMIZ1, MIRLET7IHG, HSPB6, SLC47A2, CEACAM5, ENSG00000226040, TRERF1, CRACDL, TRIM8, TNFRSF19, OSBPL5, RPS27AP16, NRN1L, REXO2, INSYN2A, SEC22B,
RPL19, UBN1, SNX25, DEGS1, DAB1, ENSG00000260729, DSCR4, ENSG00000271587, PLAGL1, TNFRSF1B, PHF10, ACRBP, FUBP3, RANBP9, ENSG00000234961, WARS1, CDON, ENSG00000260806, AC006547.2, GGPS1, CAPN9-AS1, ENSG00000238045, ARHGEF16, GLB1L, VWDE,
ENSG00000273184, SBNO2, CT62, HMG20B, ENSG00000263125, MIR378D2HG, LINC02985, NUCKS1, ENSG00000232576, DLG3-AS1, HEATR5A-DT, EIF3G, RNF130, MRPL24, LIN9, TASOR2, ENSG00000206120, KIAA0232, TRIP12, SPOCD1, CD63, ENSG00000258010, GATA6-AS1, GLT8D1, AGPS,
CCNO-DT, DNM1P47, POFUT4, PHAX, XAB2, VASH1, GMFB, BRWD1, ADAMTS20, ATRNL1, AURKAIP1, TMEM161A, MIR6759, DIS3L, RPS27A, ATOSA, ZNF304, ST3GAL1, SF3A1, TBK1, AL117348.1, PARD3B, PRPF3, IWS1, MLLT6,
DMAP1, KLHDC2, PVALEF, MSC-AS1, ENSG00000228201, INKA2-AS1, TMEM250, CIAPIN1, TOB1-AS1, CBX3, SLC9A3-OT1, ENSG00000238290, AKR1A1, AC008738.1, ANAPC7, UBE2K, NAA10, GGT1, AL133453.1, ST3GAL3, FBXO24, COQ5, ZNF790-AS1, MRPL4, CASC2,
CNIH3, AGFG1, SLC66A1, TXNDC16, RERE, LIPE, CYC1, ENSG00000251508, PSME3IP1, MIR6892, ENSG00000229590, ABLIM2, POMT2, AL021878.2, AL139287.1, EPB41L4B, ST3GAL5, DOCK11, OTUB1, SNORA56, FOXF2-DT, SLC1A4, MCPH1, POLR1HASP, CDIP1,
IGDCC3, SAFB, RNASEK-C17orf49, PRMT2IP, INPP5D, SHC2, TSPAN14, CAND1, ZER1, MCM7, ATP6AP1, ENSG00000267552, ENSG00000233313, ACTB, ENSG00000260774, PRCP, NELFA, NABP2, SKA3, CEACAM7, FKBP15, SPATA1, IRAK2, CYSRT1, FLYWCH1-AS1,
BEX4, ENSG00000185960, ENSG00000268061, CKLF, GTF3C6, RAB21, GCLC, HES6, OGFR, S100A13, CTNS, EPAS1, AC112236.2, RPS3, PLEC, AC079801.1, TOP3A, LINC01126, CHKB, LOC101929609, ENSG00000213149, RTKN, RPS28, WNT3A, YPEL3-DT,
SC5D, CCT7, RNVU1-31, ENSG00000280893, VPS53, TRMT44, STXBP1, AC007686.3, RNF4, BRMS1L, SLC35E4, TNS3, LMNB1-DT, NAA35, ZFAND4, STXBP5, MIR4769, PICALM, PIGO-AS1, PCMTD2, BCOR, ETNPPL, XPNPEP1, CRYBG2, SNORD86,
FAM110A, DNAJC6, CENPM, RBM39, OIP5, LUC7L, ENSG00000262099, PET117, TLX1, SLC24A4, MCHR2-AS1, AC064801.1, STXBP2, STYXL1, ROGDI, AC010319.3, COP1, ENSG00000203706, GALNT14, DMGDH, DNAJC8, AKAP1-DT, ENSG00000254779, PDE4D, CMPK2,
MRPL20-AS1, UGGT2, ENSG00000231808, SOCS2-AS1, ENSG00000283269, TBP, DUSP6, PLOD3, HMOX1, TEPSIN, CLSTN1, AL627171.1, MADCAM1, PDCD2, ENSG00000249116, FOXD3-AS1, ZFP36L1, HOXB7, ENSG00000231503, SYBU, DCXR-DT, ASCC1, PISD, FKBP5, IBA57,
GMIP, RBM5, DDHD1, EMG1, CXCR4, TRIM62, MCC, ENSG00000228847, MAGI2-AS3, ZNF778-DT, ADAP2, TPM2, STAP2, CUL4A, CAMTA2, ENSG00000272081, SNORD22, RRM2B, ANKRD13D, ENSG00000196605, TIMM17B, DUS4L, EMC1-AS1, SYN1, GLI3,
CFAP298-TCP10L, HNRNPU, PTPN11, PQBP1, PLPP1, ASIC1, AMER1, ACAA1, ETFA, HLA-K, SBDSP1, AC051649.1, PRKCSH, SNRPA1-DT, FCRLB, KLK10, TFR2, MROH6, TUBA8, ENSG00000166848, CLN8-AS1, ZNF77, ENSG00000227141, ENSG00000280225, TBC1D13,
ID2-AS1, TLL1, HK2, RAP2C-AS1, DNM1, GATAD1, AVPI1, COA6-AS1, ENSG00000267740, HNRNPH3, ENSG00000259347, EGLN1, RCC2, SNORD36B, ZNF385A, SIVA1, BBIP1, AP001062.2, SENP3, ATP6V0D1-DT, POLR3DP1, UBE2S, LOC105369728, SUGP1, LINC00933,
XRCC4, DUSP28, PTPRN, EDC4, ENSG00000228288, AC027644.3, HTRA2, GADD45B, MSL3, TFPI2, SLC25A42, ATP1A2, RND3, ENSG00000279833, PLXNB1, PIGO, GBA1LP, MIR3190, SLC35B2, SIPA1, PIMREG, ENSG00000239881, MPC2, KHSRP, AL158055.1,
HSD17B1, FIBIN, AL133551.1, FUCA2, MRPL21, VWA7, ENSG00000268230, HSP90AB3P, CZIB-DT, IQCH, ARHGAP22, ENSG00000271741, ENSG00000223768, DYNC1LI2, RAG1, SSPOP, TCP11, TTC34, ACP2, FAM193B, LINC01234, MINCR, CALR, PGBD5, CU104787.1,
ENSG00000281501, ACVR1C, IMPDH1, ARG2, LRCOL1, EAF1, PDGFD, ENSG00000267519, SAMD14, RRAGB, ZMIZ2, ORAI1, PGLS, TMEM50B, USP3-AS1, ZBTB9, ENSG00000271853, PRKRIP1, FARP1, AC064836.3, DDX42, ACVR1B, SEC11C, ATIC, TMEM38A,
ENSG00000260537, ENSG00000274655, IFT25, ANAPC16, VAMP8, HP1BP3, VMA12, KDM3A, LINC03015, DBI, DUSP10, PTDSS1, ENSG00000249085, ENSG00000260778, VPS26C, KRAS, SCN3B, ENSG00000229539, OLFM1, AC069185.1, PRKAB2, MIR1228, LHB, TLK1, RICTOR,
TBC1D4, CCT8, PTPN6, THSD4, MVK, ENO3, VPS9D1, RGL2, PTGER1, CKAP5, AL928654.2, MIR1226, SOBP, LDLR, HIPK2, ENSG00000273269, EIF4A1, MLLT1, SSH3, FANCD2, SNORD105B, FLNA, QTMAN-AS1, AP001160.2, BCAT1,
NDUFA7, CD81, EGR4, N4BP2L1, PEG10, ENSG00000256377, ISCU, ENSG00000271040, ARNT2-DT, ZDHHC2, STAT6, C14orf39, ZBTB37, PARP14, CLASP1, SEM1, PLA2G5, NHSL1, PYGB, MX1, ENSG00000231170, PLEKHA7, BOLA3-DT, WDPCP, GALNT10,
CORO1B, MIR6515, TMEM215, CBX8, ENSG00000214298, PTRHD1, EEF1A1, PMP22, CCNT1, GPR162, ENSG00000217801, ADSL, BSCL2, MRPL47, ENSG00000215790, PRICKLE3, CBFA2T3, LINC00904, C3, ABTB1, NAAA, CLDN3, CDYL, AC080188.1, RAB33B-AS1,
TM9SF4, SPNS1, ZBED6, RGMA, AL023806.1, MEGF10, ENSG00000242358, Metazoa_SRP, ENSG00000279601, MIMS2, TBC1D10B, RBBP7, PNISR, MSANTD3-TMEFF1, DCAF8, ENSG00000254348, MLXIP, MAP3K14, CTSA, KIF23-AS1, UCK2, FCHO2, SMYD2, S100A2, SHPK,
MPLKIP, FOS, POLDIP2, PIN1, CCDC59, AC004771.3, YJEFN3, MINDY2-DT, CAPZA1, ORC5, APC, HECW2, PXMP2, GET1, TPRKBP2, LCP1, TLR5, WBP1, TICAM1, TMEM229A, HIPK1, TIGD1, NMRAL1, F3, LINC00665,
ALDOC, TM6SF2, SYNE2, RNF19A, ZNF143, RAPGEF3, HERPUD1, TUFM, GRP, ENSG00000267768, ACIN1, SCPEP1, EIF4E1B, CPLX1, ZNHIT1, UPK3B, ATP5MC2, LTC4S, REEP4, CDK5RAP2, GP1BB, ARIH1, ENSG00000225850, SPTBN5, HSP90AB1,
PCDH19, ZC4H2, DDX55, SYNM, ENSG00000283010, SNHG8, GPM6A, SHANK1, CELSR1, ENSG00000261259, ZNF232-AS1, DIABLO, MSH2, MRPL28, PCOLCE, ANTXRL, AC011468.1, SF3B2, ENSG00000142539, NOG, SNORD36C, MAN1A2, ENSG00000251112, LRRC3-DT, EXD2,
WRAP53, SLC30A3, MACIR, CHMP6, PHPT1, ANKRD36, NPPC, ELFN1-AS1, QTRT1, CCDC125, AC008763.1, COL1A1, PCBP3, FRG1HP, SNX8, UBAC1, WDR4, CSNK1D, MAP3K4, ENSG00000093100, FXYD7, WHRN, AC010504.1, RBP4, ZNF540,
MIR210HG, SURF4, LGALS4, POC1B-GALNT4, TMEM263, ENSG00000254027, SCART1, ASAP2, ADAM15, EIF4G2, METTL3, ATP6V1B1, ENSG00000272969, OTUD7B, AMZ1, TXNDC9, ZNF746, MAU2, CENPH, PTPN23-DT, SLC7A7, SYNRG, PPP3R1, SLC31A1, PABPC4,
CTBP1, ASPSCR1, FTH1, ARMC6, NOSIP, ZBTB40, ENSG00000251322, CACNA1F, INGX, MIR4434, COL4A4, GPN2, KANSL1L, RPS2, IQANK1, POLD1, SPTB, AC005005.3, PRMT1, ENSG00000259020, JAG2, RBM3, UBXN1, SEC23IP, AMER3,
ENSG00000267280, MRNIP, PTPRA, ENSG00000273049, ZC3H12D, MLPH, LOC392555, CFL2, TRAF3IP2-AS1, SCMH1-DT, POLL, KCNK12, GSTCD, VWA8, ETNK2, EHBP1, ANTKMT, MIR140, CTDSP1, RPL12, FUT4, ZFAND2A, ENSG00000269547, CRIM1, ERF,
OARD1, AL035427.1, ENSG00000278943, P3H1, ENSG00000260657, EHMT2, PDCD6, SEMA7A, MET, NBN, CTR9, SULT4A1, MIA3, ZNF423, PEX10, PLEKHM3, TDRD12, PSMC2, RPL32P18, LGI1, SHMT1, SLIT2, NR5A1, RNA5SP378, TUBA1C,
ENSG00000268797, SMIM15, STK33, NRBP1, IL3, TUBB, CALM2, MRTFA, CAPG, APBA1, AGPS-DT, LRRC37B, ENSG00000278922, ARMC5, C15orf40, FRG2KP, CDKL5, AL731571.1, NFKB2, AKAP8, PCNX2, NDUFA6-DT, SNRPA, LRP10, RPS6KA6,
PHGDH, DPYSL2, BMP7, GRM8, RNA5SP84, FASN, XPO1, IGF2BP1, CAMK4, RAB37, TLE1, LINC01730, MBD6, ACSL3, TGFBR3, LEMD2, RTN3, SIN3B, PCNX4-DT, SLC35D3, UBAP2, PEX5, YPEL3, ENSG00000261832, C3orf86P,
EPHA6, TMEM52, STK32C, HTR1B, RPS3AP46, TTC9, RBMX, DNAJC2, ENSG00000232600, KEL, CUTALP, LRRN4CL, RCAN1, MYL12-AS1, KAZALD1-DT, PRP4K, PSMD3, SEMA6C, PDXK, ENSG00000259003, CTNNA1, A1BG, RPS13, BZW2, AF129075.1,
C1orf21, TECR, SLC6A19, POT1, AL591895.1, FBXO32, SNORA31B, TSEN34, AK4, SRP9, TICAM2, MYO9A, PHKG2, DRC4, H2AZ2, SPEM2, DPY19L4, ANXA2R, ENSG00000234494, IMMT, ENSG00000266978, ATP2B3, KANK2, ATMIN, AL139420.2,
MIR451B, SH2B2, FBXL6, RASGRP2, B9D1, AL133346.1, AL365436.2, ENSG00000272145, TANC1, HCG27, RALGAPA1, TM9SF3, LZTS3, AC006487.2, HSPG2, NAA38, AC002558.2, PCDHA13, ADAM11, ENPP3, RBM6, ELOVL2-AS1, LYSET, RIBC1, TRAPPC2,
PABPC1, TNRC6C, SH3PXD2A, NSMF, HINT2, SH3TC1, MRPS35, ZNF3, MED9, CYFIP2, UBE2D4, SLC38A4-AS1, KMT2D, PIGQ, TMEM132D-AS1, KIR3DX1, AHSA2P, NDUFA2, LINC01574, LINC01551, KCNG1, FBXO22, KRT18P55, RPL35, KIF11,
ENSG00000248275, ANKRD54, KANK4, ENSG00000226781, GPR83, TNKS2, YTHDF1, FADS3, IRGM, CATSPERG, MPV17, SAMD13, PPP2R5C, ENSG00000255835, AC010761.4, NEMP2, LOC105373314, SLC2A11, FGFR4, RPUSD1, HMGN2, LHX1-DT, ORAI3, JMJD1C, MIR3185,
H6PD, CLK3, AC068580.1, PIP4P1, RLIG1, EPHA2, SNRPD1, LYRM4, MMP23A, SERTAD3, SMARCC2, DYNC1H1, SPAG5, PFN1, RBCK1, TNKS2-DT, IGFLR1, ENSG00000262304, CFAP43, AC116351.2, ZFHX2, LOC124901165, ATP5F1C, FAAP100, PFKL,
ADAMTS14, ENTPD8, NOP2, NRN1, DFFA, PDCD5, C11orf58, TMEM200C, SMPD2, MON2, RECQL4, ENSG00000277524, TMEM91, MGA, ENSG00000184414, POPDC1-AS1, DDIT4, FBXW4P1, RPL13A, TIFAB-AS1, ARL4A, MIF4GD-DT, U2SURP, NDEL1, NRG3,
TOR1AIP1, DDN, PELI2, SNORD38B, MORC2, ENSG00000229782, PDE8A, SLC66A1LP, AFMID, SMOC2, ARHGAP23, ENSG00000229766, PAIP1, FAM117B, FAM168B, CYB5D1, ENSG00000272086, LCORL, MFAP2, ENSG00000235501, HID1, CXCL6, IK, SRPRB, AEBP1,
ADAP1, MLF2, SNX24, HKDC1, AC104564.3, TRIAP1, URGCP-MRPS24, LAMA5, NDUFC1, SLC38A10, HUS1, MIRLET7I, DBX2, TSSK6, JPX, ENSG00000225205, NUDT9, ENSG00000257303, HOMER2, CYBA, NPC2, THRAP3, PHF20, ST6GALNAC3, PHF20L1,
TYK2, ELOVL4, PPME1, FANCI, LOC124904535, SGTA, ENSG00000234636, NSMCE4A, TMEM201, SLC5A6, MAPT-IT1, PTOV1-AS1, ELOB, RBM45, ARFGAP1, MRPL3, DNAJC25-GNG10, AC104662.2, BTG2, HCG18, LZIC, OPLAH, ENSG00000230535, RHBDD3, TTC16,
NCOA2, BCAR1, MNMIP1, AL357127.1, SNRPF, HNRNPDL, COX8A, PID1, PRICKLE1, SUCLG1, TP53, EGFL6, PPT1, ZBP1, WDR97, CDV3, RPL17, ENSG00000239332, PDLIM7, MAVS, HHAT, RN7SL403P, NTRK2, CDKN2C, ERGIC3,
PAQR6, CLIC3, TRIP11, DDX46, HNRNPD, SEC24C, ALG8, SEC14L6, RYR3-DT, RUNX1T1, SLC22A5, FAM169A, PNPO, GLRX5, TACO1, NTRK3, RNF225, ENSG00000231160, KCND1, TSC22D3, TRDMT1, ITGA2, CYP51A1, MIR3143, PDK3,
ENSG00000283635, ENSG00000265257, SNORA16A, SIX1, TMSB4X, BUD31, HK1, AL162713.1, FAM131B, NADK, DISC1, UNC50, TTC28-AS1, CDC34, RBM17, CD164, AC127521.1, AL358473.1, BAZ1A, PLEKHG5, LSS, SLC30A10, ASTN1, TMEM132A, CTPS1,
MED23, ENSG00000202415, PAXBP1, PHYKPL, PWWP2B, SNX5, GTF3C2-AS2, FAM13B, PTPRF, HSD17B4, CLIC5, PARP8, ENSG00000230289, ENSG00000226981, PDCD11, MCIDAS, KIF13A, UBE2J1, SH3BP1, GRIN2B, ABTB3, TNK1, VAMP4, ZNF527, ZNF518B,
MBLAC2, AL138762.1, RPS25, KCNH3, HAGH, AHSA1, TPI1, PPP2R5E, LOC124903574, BCR, CRIM1-DT, CLN3, FIG4, SLC3A2, HS3ST2, FCHO1, BX323046.1, GANAB, KREMEN2, TAF9, AC073263.2, ENSG00000159216, TMEM101, MIR7845, MIR4727,
TET1, MEMO1, CCNC, ENSG00000259031, DLG1, SNTG2, ELFN2, RNF34, PITPNC1, EN2, TMEM94, PARAIL, TAC1, ZNF552, IPO4, ENSG00000257129, NCAPG2, KCNT1, ENSG00000278868, PSTK, TMEM42, ADCY1, COX14, WDR90, RASAL2-AS1,
CWH43, LINC02356, TATDN3, TRANK1, OBSCN-AS1, ENSG00000250159, EIF5B, COL15A1, BOLA1, ENSG00000279161, BTG1, LIFR, AC007563.2, ZNF322, AC092143.2, PWWP2A, RAB31, C9orf50, DCP1B, NCBP3, JMJD7-PLA2G4B, INSM2, AC087289.4, GATD1, PAFAH1B1,
TDRD10, IDE, IPO11, SIL1, DCAF4, LOC105370947, SLC2A1, PPP6R2, ENSG00000254271, NUP133, MAPRE2, PLEKHA3, CLTC, TRMT2A, CT55, LZTR1, UVSSA, PUSL1, MRPS31P5, CDH23-AS1, TMX3, PTCRA, TDG, TMED5, PTRH1,
AC007375.3, RSU1, ZWINT, NCAPD3, PHKA2, CDH13-AS2, AIF1L, LGR5, ATP6V0C, DOCK3, TMEM169, REV1, MERTK, DDIT4-AS1, MEAK7, SCARNA17, ENSG00000230500, TAP2, UPP2, ENSG00000214347, NDUFA13, PRMT8, TTI2, PTP4A2, NEMP2-DT,
AC068234.3, MCM2, HNRNPUL1, TCEA1, ARHGEF3, CACNA2D2, NFE2L2, LINC-PINT, RNF213, MFSD2B, SBNO1-AS1, KCNH4, ENSG00000267751, CLPTM1L, CRTC2, PXYLP1, ENSG00000261423, ENSG00000233797, ZFAND6, NR3C1, ENSG00000256790, ENSG00000223749, HBM, DSTYK, ENSG00000283023,
JAKMIP1-DT, NUP153, MED28, COL6A4P1, ZNF580, AL390294.1, SPESP1, MTERF3, NOP56, FHIT, NDUFB7, QNG1, CNBD2, RBFOX3, POLR1G, SPR, PIGG, ENSG00000271727, ZNF138, SKIC2, NGFR, BNIP3L, HOXD11, NEO1, ARHGEF10,
LCDR, ZMYND19, MCM3AP, HCFC1R1, RNF39, RNMT, CANT1, TRIP6, PPP2R2D, UBE2A, ARL2, BMPER, PCBP4, ENSG00000280222, NKRF, ENSG00000259788, CACNA1A, ZNF292, SNORA13, AGBL4, PRKCZ-DT, RTL8A, FERP1, TMEM108, C1QTNF1,
NRSN1, ALKAL2, STX18-AS1, BKGD, MCAM, ENSG00000259132, RETREG2, ENSG00000234036, DPF3, SNX2, PRDM16, PFN2, ENSG00000253695, RPL30, ACTR8, AC121338.2, ENSG00000267484, PIEZO1, EEF1G, CORO1A, ATXN1L, ENSG00000279273, HAUS2, RNF207, TBC1D17,
PSMA4, SPNS2, DIRC3, WNT2B, PCIF1, MAP7D1, SCAPER, CXCL16, ENSG00000251151, AUP1, SPTLC2, LOC124901405, SAR1B, DNAJC27-AS1, SNHG28, VARS1, CDCA4, HEBP2, ENSG00000234102, ENSG00000229988, NAT10, EHMT1, CAPZA2, ANAPC5, VPS33A,
PXK, CKLF-CMTM1, NANOS1, BARHL1, VPS35, SMAD6, CROCC2, GLUD1, PASK, ZNF487, STAM2, ENSG00000273341, LAMP1, CTBP2, SOCS2, SLC12A7, SLC33A1, ING1, MIR6815, SPOUT1, TIAM1, ENSG00000253603, NUP205, NKD2, ASXL3,
ZCCHC18, LRRC45, MATCAP1, KANSL3, AMH, KMT2A, ENSG00000267598, FGF8, JTB-DT, AL590235.1, RASSF8-AS1, HAP1, ENSG00000227682, SYT6, FIBCD1, RPP21, ENSG00000232022, COA6, ENSG00000178836, MAN1B1-DT, ZNF618, VWA5B1, AL390728.6, CEROX1, POLN,
EIF3EP3, ENSG00000262920, LSM14A, DHRS3, HSP90AA1, ENSG00000264070, AL031600.3, ICAM3, SLC26A5, AC106028.2, OSBPL6, EBAG9, C15orf61, ENSG00000234688, RPIA, LYPD3, VPS16, TRIB3, RPL21, FBXL15, MRPL2, ACAN, POLR1C, ENSG00000255182, USP27X,
ANKRD52, ENSG00000251184, TBX6, ENSG00000271443, EEF1B2, TTC4, ADA, DLX2, COX5A, PCID2, RET, FLJ33534, SMIM12, MMP17, BMP2K, FOSB, HYCC1, RMC1, KLF10, ZSWIM4, ENSG00000283299, ENSG00000258101, TRIM65, MIEN1, LINC00664,
FOXM1, PSMB5, VAMP2, SNX19, AC242426.2, MAP3K12, SRD5A1, AC079834.2, ANKRD12, SPRED1, KCNE1, MIR6792, PNPLA5, ZMPSTE24, PPDPF, GTF2I, MIB2, ENSG00000264187, TMEM259, L1CAM, FMO5, TGFB1, THOC5, TXNDC17, PIGZ,
GFOD3P, ENSG00000250332, TUBB4B, HDAC11-AS1, FBXO41, GNB4, TOR1B, LDHA, E2F7, GNA13, USP30, DYNC1LI2-DT, MGAT1, CYP4F3, BUB3, HSPA1A, SYT3, CEBPA, AL353708.3, SLC9A7, PAQR5, CCSER2, ENSG00000272980, CROCC, UNC13A,
TMEM150B, ENSG00000280161, FCHSD2, RN7SL835P, IRF3, HK2-DT, MAPK8IP2, KCTD16, KIAA1217, SLC1A5, TXNIP, RAD52, TMEM147, PLAC8, C9orf43, EVPL, AP001267.2, ENSG00000269037, ENSG00000279204, AL031710.2, SNHG19, COPB1, DGKA, MAP3K1, STARD3,
GPC3, Z99572.1, CCDC78, CCDC40, FBN3, FLOT2, OTULINL, CDC42SE1, DENND6A-DT, ZNF84-DT, CDKN2B-AS1, TBL2, SCO2, AIRE, CACNG2, BPTF, REPIN1, UQCR10, LOC100996437, ZFAS1, TNFRSF6B, ARF1, TRAPPC2L, PCGF2, ENSG00000275645,
MTHFS, SBF1, KLF6, ARID4B, LINC01016, ENSG00000269800, EN2-DT, ZNF689, ENSG00000256950, COX19, COBL, TBC1D2, XXYLT1, SLIRP, AC022509.3, SNAI3-AS1, CACNB3, CAPNS1, NCOA5, ORMDL3, SPIN3, DNAH2, ZNF398, ENSG00000260345, TK1,
AC061961.1, BFSP2, GALNT4, ATP5MF-PTCD1, CSK, NSUN6, ENSG00000250299, SLC35F1, VOPP1, CHSY3, TMED3, ENSG00000236476, HOXB9, DIAPH1, ZBTB24, RNA5SP119, MVB12A, KCNAB3, AIFM1, BMS1P4-AGAP5, DLG5, MICALL1, NARF, NCS1, SRSF11,
BCKDHA, GPR158-AS1, RNF145, ENSG00000218617, OPTN, MYL7, TOMM40L, ULK2, SLC17A5, LINC01162, ZNF141, ODF2, ENSG00000232725, MAIP1, PAWRP1, DEPTOR, JSRP1, STK17B, EBF4, SLC49A3, HECTD2, AC103724.3, PVR, DCST1-AS1, LOC105371762,
ENSG00000246560, PPP2R5A, ZZZ3, MEIOSIN, HGH1, ATP6V0B, LOC124900277, ENSG00000213857, PHB2, NDUFV1, NANP, ENSG00000272170, TRIM7, EI24, ARNT2, LINC01558, NLN, ERBB2, TMEM263-DT, PEX6, SPOP, UBE2D2, ZFP36, INTS12, INSIG1-DT,
AL078581.4, NRG4, ATP2A3, TXNRD2, IMPDH2, DBN1, CCDC180, OR7E14P, TBX1, CLCN2, HAGHL, ENSG00000259115, NKX6-2, BX255925.1, C17orf100, PPP1R3G, GABPB1, ENSG00000244513, RGS5, BCDIN3D-AS1, KLRG1, AMOTL2, ATAD2, GSTO1, UGCG,
ZNF507, SNHG1, SLC35F5, ANKZF1, SNX1, FBXW11, C7orf25, AL023653.1, SAMD3, SRP14-DT, QPCT, ENSG00000266036, UBA1, PXN-AS1, ELMOD1, ENSG00000280311, HNRNPL, PPP4R3A, WDR36, RNF44, TMX4, ESRRA, HSPB1, ENSG00000267676, FSTL3,
RALA, CEP162, B4GALNT3, ENSG00000227543, PCLAF, AC068987.2, PARP1, HDAC11, LYRM2, UQCRB, TRAPPC4, APOBEC3G, FAM241A, ENSG00000187534, SH3BGRL3, NOC4L, SPRING1, ACTR3B, EOGT, ENSG00000269941, SGCE, ENSG00000231300, MRPS22, C5orf24, ENSG00000256966,
TRIM39, RAC3, LINC02846, NR2E1, VPS4A, PORCN, CEND1, SLC22A4, ABCA2, AC115099.1, SIRT7, ENSG00000260274, SHCBP1L, TAFAZZIN, UBA52, WDR11, KLHL42, TMEM222, ZNF563, FUS, ITGB1, ZFP82, LOC400622, NUSAP1, ENSG00000233183,
AC027601.4, SYNDIG1L, EFHC1, TLE7, TNIP2, NR4A1, ITPK1, ENSG00000254893, AC135048.3, FAM133B, ETF1, PRDX5, RPS29, CYP20A1, ERAL1, PFKFB3-AS1, TCERG1L, ENSG00000243352, LRCH4, RPL4, POLD2, COX4I2, PUS7, SLC43A1, LOC105370792,
SNORD83B, RPL8P3, AC008991.1, PCDHAC1, SLC35A3, ENSG00000211683, REEP3, HYMAI, EBF3, DCTN4, ZNF574, KRT18, PIGR, GSE1, ENSG00000149557, ANKRD27, ELP5, MCTP1, TCP11L1, EPRS1, ENSG00000268643, RANBP2, ENSG00000230955, MED28-DT, CFAP221,
GSKIP, ENSG00000224808, TMEM68, ENSG00000279584, CPNE8, P2RX5, AC074194.1, COXFA4, CELF6, KIF15, GPS2, ACTL6B, USP7P1, ENSG00000279812, ARHGDIA, EIF3J, PAPOLA, ZNRF1, ENSG00000215478, EFHB, SPDEF, ENSG00000258446, NGEF, MIR4733HG, SLC25A46,
LOC124905068, RUNDC3B, RPS3P6, FAM162B, RIPK4, LOC105374989, TMEM200A, ZNF365, CHGB, EID2B, LIX1L-AS1, CNNM2, CHPT1, ENSG00000158747, ATXN3, ATP8B1-AS1, TMEM106B, CSTF3-DT, ZNF770, ADRA1A, AC090164.2, ACTN4, ENSG00000270419, CRPPA, BRD1,
MAPRE1, AC009403.2, ATP2B1, PCGF3-AS1, DRG2, HSPA5-DT, ARHGAP21, ADRM1, ADAMTS16, CHRNA3, ATP1B3, SMPDL3A, PRMT3, MAN1C1, ANXA11, HSPA1L, ZNF436, TBC1D10A, LETR1, ENSG00000203804, LARP1, SURF1, TCF23, RALGDS, NDFIP1,
SDCCAG8, SMG1P3, KIF3C, TCF7L2, DPP10, H2AC11, U8, FBXO45, TM9SF1, HSPE1-MOB4, PDHA1, KIZ, CCDC42, EIF4ENIF1, RSPH14, SELENOO, TMEM147-AS1, TM2D2, TTPAL, CAMK2D, TDRD6, GNAI2, ENSG00000255198, CNTROB, RN7SL605P,
TPD52L2, CYBRD1, DHRS13, LCA5L, PCSK5, TUT4, PHF21B, TIPARP, ARF4, RPL37A-DT, CDK13, RPS4X, CCDC91, HECW1, HMGA2, ENSG00000227540, WSCD2, VAX1, RTL8C, ENSG00000273084, ARX, AAK1, LAMB1, H2BW1, PAXIP1-DT,
SMS, CKAP2L, NPDC1, CAMSAP1, GFI1, APH1A, WDR86, LIMD2, POU2F3, REEP5, CCNDBP1, TONSL, RACGAP1, SNHG10, SFSWAP, LOC105370969, AL133396.2, PNPLA7, TSEN54, KAT5, ARHGEF1, GRIA2, TOM1L2, SNORD46, ZNF382,
GALT, EIF1B, OTUD4, PDCD6IP, HOXA4, P3H4, ENSG00000182351, NME3, RELL2, MAN2C1, LOC124900275, OSTC, ATAD1, CNOT11, CDC14B, ARL8A, GTF2H5, SH2D5, ENSG00000251003, ENSG00000275646, RBSN, SPPL3, ENSG00000279172, SLC44A1, COASY,
PLEKHN1, ENSG00000231711, RABGGTA, NEBL, ENSG00000261067, MYNN, SNF8, GPR137C, RXRA, TRPA1, SLC9A2, ENSG00000235010, LMX1B-DT, AC126768.1, IL2RG, TMEM258, MGAT3, GMDS-DT, SNORD42A, LOC105274304, ATXN7L3, PCBP2, KCNIP3, ENSG00000267125, NFKBIB,
RNF157, WDR31, DNAJC28, HEATR4, TAF15, PARPBP, NOL11, CCSAP, KCTD17, ENSG00000261595, ENSG00000272734, PGF, UNC5B, GEMIN4, POGLUT3, MIR1258, AGAP1, SLC6A5, RPS6KA5, PYCR3, DDX51, HFE, HSD11B1L, ENSG00000280778, COPS5,
VLDLR-AS1, SPACA5, SERTAD2, ZNF789, UBC, ZFC3H1, CFAP74, LRRC8C-DT, AC002310.2, GNLY, PPIB, RNU6-106P, GRHPR, MKNK2, NOC2LP1, DNAAF19, TRAK2, SNRPG, RUFY2, MPV17L2, TWIST2, SNX7, LRRC37A6P, DDHD2, PAXIP1,
DBIL5P, AC113607.1, LNPEP, AC008686.1, ENSG00000259475, TWF2-DT, TBCA, INTS11, MAP3K8, WNT7A, XYLB, RPLP2, FADS2, ENSG00000279901, ENSG00000232789, ENKUR, TMBIM6, NSMCE2, HEATR6, ATF1, AC010907.2, TRAF4, DRC12, NEURL2, ZZEF1,
GLRA2, HMGB3P22, ENSG00000276496, ERCC6L2-AS1, GALK1, YARS1, THBD, SAXO5, NPLOC4, ENSG00000224418, AP001007.2, LRP6, RABAC1, ZNF181, RPL6, AC139530.1, CCDC9, ITPK1-AS1, SSU72-AS1, SOX13, CIBAR2, AMY2A, COXFA4L3, MIR223HG, NFE4,
CTNND2, SYP, ANKHD1-EIF4EBP3, OTOP2, HDLBP, HACD3, RFC4, MIR4638, ASPG, AC103952.1, SNRPE, ENSG00000272546, ZMAT5, PRSS56, ENSG00000260219, DIP2A, ZNF804B, E2F3, EXOSC8, CCDC142, POLA1, KNTC1, PRR3, RUSC1-AS1, COL1A2,
ATP2A2, GID4, CYTH1, KIF5B, ENOPH1, COQ9, SETD1A, GLT1D1, HOXC10, SRD5A2, ERFE, AC100793.2, RBKS, DSE, EGFLAM, UTP18, CEP83, LOC100419928, TLN2, CMIP, FRMD4A, COQ10A, ENSG00000279515, NHLRC1, TSNAX-DISC1,
METTL5, CSNK2A1, PTCD3, HYOU1, SNX30-DT, ALYREF, LHFPL5, DPY30, ADM5, SSBP2, PHF12, CRYBB1, SETMAR, ENSG00000231684, AL139412.1, DMKN, ENSG00000176043, GTF2B, PRXL2A, ENSG00000182257, MNT, NCAN, UQCRC2, RMDN1, ENSG00000228548,
ZNF490, ENSG00000273106, MAP2K5-DT, TBX21, NKAIN2, THNSL1, ZNF599, ZNF277, OMA1, PRKCH, ENSG00000219681, CCDC33, WDR5, NAGS, PLXNB2, THAP1, SATB2, ACADSB, CDHR1, COQ8B, CARNMT1, ZIC3, KIFC2, ENSG00000260702, PTPN3,
DYNLL2-DT, USP2-AS1, PCDH1, PEMT, ADRA1D, ENSG00000271857, MIR4767, EEF1AKMT2, APBB3, AL583722.2, DDIAS, GRHL1, MYG1, ENSG00000224988, ARRDC1, SPIN2B, ELP2, ENSG00000271576, RN7SL32P, TMED2, ENSG00000277066, IL4R, EGFL7, MIR3153, ATP5MF,
MAT2A, ROBO3, ENSG00000261459, SYT13, HDAC4-AS1, AC012073.1, NOXO1, CIPC, IGHD3-16, AC022167.2, PTCD1, MIR657, AC134312.4, MUS81, PPP1R13L, APP-DT, VPS51, CIRBP, ACAA2, IL5, CRHR1, TEX28, HOXB6, PAK1, ENSG00000237833,
ATP5ME, MTCH1, GXYLT1, DNASE1L2, CNKSR2, ACOT9, PCDHAC2, EIF2S3, SNAPC1, RFWD3, GOLPH3, AARS2, HNRNPH1, SLC39A5, SLC25A43, SSTR3, MICA-AS1, MIR3936HG, TTC23L-AS1, FAM241B, UNC13B, FAM228A, AC009309.1, NUCKS1P1, AC025165.4,
IVNS1ABP, PPP1R27, PIWIL4, LOC124905258, ZNF785, LRRC14, MRPS15, LRP1B, NEIL1, ESF1, LHX6, CREB1, PPIL6, RAP2C, STAB2, ENSG00000271380, NRIP1, PRDM6-AS1, IZUMO4, TMEM185A, SPECC1, EWSR1, LINC00881, CPN2, ENSG00000244036,
ENSG00000229931, CHTF18, TRAM2, ENSG00000270761, AC117394.2, ENSG00000265099, SNORA20, ZNF233, P4HA1, USP16, LINC01779, ENSG00000255949, ANKRD46, ANO10, NUP37, LRRK2, NEDD4, ZC3H11A, RPS4XP16, PKP1, C8orf44, DNAJB2, PGM1, ERGIC1, STT3B,
AL133304.3, SNORA52, SAE1, IL5RA, MATK, TUBD1, FDXR, NUP85, MED15, SNORA3A, ACTN1, BTBD6, ENSG00000258777, CBARP, LNC-LBCS, EPHA1, ENSG00000248587, KIF1A, GEMIN6, KCNN4, ZNF425, SGK1, KCNK2, C6orf89, CYP2B6,
FMC1-LUC7L2, TAF6L, IL15RA, BLACAT1, SRPK3, ELF2, ENSG00000267748, UBE2W, PCDH12, IP6K2, RPL36AL, SH3BP5, AP1B1, ENSG00000253379, POLR2E, NTF3, DNMT1, CSTB, TAF9B, NIPBL, SCGB3A1, MIR4783, WDR83, MIR6790, TRA2A,
MBNL3, SCML2, NUDT10, FAM216A, UNC5C, LINC02901, AC106739.1, ENDOV, NFIL3, ENSG00000259349, ADCK5, OVCA2, FBXL17, THOC1, METTL9, SNORD41, ENSG00000241255, SDAD1P1, FASTK, ENSG00000259522, SLC20A1, ALDOA, MFF-DT, NQO2-AS1, VPS45,
SPATA20, AC008738.5, RPL26L1, TYW5, PIERCE1, AC100791.3, ENSG00000272657, RNF6, PMS1, ENSG00000274259, TRNT1, MACF1, KDM5B, RER1, SLC35E2B, ENSG00000206417, EIF2AK2, LENEP, DNTTIP2, GBX1, ZNF688, DEPDC1, MTG1, TKFC, ADGRE2,
MIR1282, NDUFS8, RILP, CSGALNACT1, TRIM36, UBE2G2, AC126768.2, AC098850.2, DRAP1, FAT3, PRLHR, GPRASP3, ATG5, SYT14, ZDHHC17, SNORD53B, PHTF1, ZNRF3, CSTF3, TM2D3, CHCHD1, VPS35L, CADPS2, GALNT11, RNU6-1,
ENSG00000236200, LRRC3B, ENSG00000239763, AC110285.6, PDS5B, EDA, SNHG7, KCTD5, MACO1, MRPS6, MFSD12, SFT2D2, PLCD1, KAT8, AL138767.1, TIGD2, CSDE1, ZC3H12A, LHPP, WDR13, LINC00472, HMBOX1, RCCD1, GZF1, ZNF791,
ATP5MC1, ENSG00000267157, ZHX1-C8orf76, BAIAP3, LOC124904048, AC010525.1, SLC25A23, GAA, AP003680.1, OPN1LW, ZFAND2A-DT, ALG5, INTS6L-AS1, XPNPEP3, PTPRS, TPTEP1, KBTBD4, MPP3, AC079305.1, RBM22, ZC3H3, SLCO5A1, MRPL11, HNRNPR, UIMC1,
SNORA5C, SNORA78, NOM1, VSTM5, CXXC5, CBX6, GSDMA, SLC27A2, ENSG00000283403, CENPS-CORT, DNMBP, BABAM2, JUND, TMEM254, COPS8-DT, AC092720.1, MIR6816, ENSG00000267312, COA8, TMEM150A, RCE1, LNCOC1, PPHLN1, THUMPD3-AS1, XYLT2,
BEND3, LINC00620, SCAND3, MIR4492, TCP11L2, HCFC2, ENSG00000280163, SLC38A7, CRBN, AC010997.2, DNAJC16, NALF2, ENSG00000145391, CCDC85A, RAB26, CNOT2, GHET1, AQP3, PSTPIP2, PCTP, HNRNPK, ENSG00000259863, DNAJB5-DT, SSR4, TBC1D20,
ATG14, USP42, SLC30A5, NAPRT, IPO5, RPLP0, AFDN, ENSG00000267618, SCAMP4, BCL7A, DCDC2C, C6orf47, ANKRD17-DT, AC073050.1, ISL2, AC106886.3, CYP19A1, IER3, COG5, PDE4C, EMX2OS, B3GALT6, PCDH15, ENSG00000231827, NEDD8,
SLC25A12, GNL2, ELMO1, CACNA1E, ENSG00000275198, RNU1-94P, LUZP1, ACSS2, SIRAL2, AC017083.1, ATP4A, CDC73, EIF4A3, BTNL9, TENT5A, ARPC4-TTLL3, CARTPT, ZFAND3-DT, AEBP2, COL17A1, DPP9, MCTS1, AL592494.2, AC011474.3, TMC6,
ITGB1BP1, MMRN2, RUVBL1, Z69720.1, ENSG00000261215, ALKBH1, LMX1B, DOC2B, PTPDC1, ENSG00000280890, CSTF2, KIF27, AC125603.1, SNRNP48, ENSG00000283143, AP006621.1, EEF1D, PSMD8, TLE1-DT, ENSG00000255568, USP12, ENSG00000230807, APBA2, EMC1, HOXA9,
PEX14, ISLR2, DRC8, RPL36, TMEM178B, LOC127814295, CDKL2, NUDT22, RAVER2, POFUT3, LOC107984851, AC145207.1, LOC124903667, VIM-AS1, REPS1, CZIB, PPP2R2B, UGGT1, SFXN4, PES1, KIAA1143, PRDX2, ADAM33, AC008878.4, CCDC14,
AMZ2P1, ENSG00000247853, WDR11-DT, AC006058.3, LINC00941, ENSG00000248092, CCAR2, RPL3, IRX4, SMIM7, TMEM87B, RNF10, ENSG00000251235, LOC100507250, ENSG00000244153, MIR6797, FBRSL1, DEPP1, ENSG00000261487, KIRREL2, AGTRAP, EEA1, PRSS35, STUB1, Z94721.1
